microRNA set: GAAUCCC
Species: Mus musculus
Database: miEAA, miRBase Seed family mature

microRNAs (1):
- mmu-miR-3968
